# protein localization to cell-cell junction

Organism: Bos taurus
Source: Gene Ontology annotations
Aspect: biological process
Evidence codes: IBA biological aspect of ancestor; IEA electronic annotation

A process in which a protein is transported to, or maintained, in a location within a cell-cell junction.

Genes annotated directly (7):
- ARHGEF18 (Rho/Rac guanine nucleotide exchange factor 18): involved in, IEA
- PAK2 (p21 (RAC1) activated kinase 2): involved in, IEA
- DSP (desmoplakin): involved in, IEA
- TJP3 (tight junction protein 3): involved in, IBA
- HEPACAM (hepatic and glial cell adhesion molecule): involved in, IBA
- CGNL1 (cingulin like 1): involved in, IBA; IEA
- TJP2 (tight junction protein 2): involved in, IBA

Further genes annotated to more specific terms (8):
- ACTB (actin beta)
- ACTG1 (actin gamma 1)
- CDH5 (cadherin 5)
- F11R (F11 receptor)
- ILDR1 (immunoglobulin like domain containing receptor 1)
- LSR (lipolysis stimulated lipoprotein receptor)
- MPP7 (MAGUK p55 scaffold protein 7)
- SCRIB (scribble planar cell polarity protein)

Identifier: GO:0150105
Parent terms: is a protein localization to cell junction
Child terms with annotated genes: protein localization to tricellular tight junction (2); protein localization to adherens junction (3); protein localization to bicellular tight junction (3)
